hereditary hemorrhagic telangiectasia
Homo sapiens, Rat Genome Database disease ontology annotations

A vascular disease characterized by the presence of multiple arteriovenous malformations that lack intervening capillaries and result in direct connections between arteries and veins.

Identifier: DOID:1270
Synonyms: hereditary hemorrhagic telangiectasia of Rendu, Osler, and Weber; HHT; ORW Disease; Osler's disease; Osler disease; Osler-Rendu disease
Parent terms: is a autosomal dominant disease; is a telangiectasis; is a vascular hemostatic disease; is a Vascular Malformations
Child terms with annotated genes: juvenile polyposis-hereditary hemorrhagic telangiectasia syndrome (1); Hereditary Hemorrhagic Telangiectasia, Type 5 (1); Hereditary Hemorrhagic Telangiectasia, Type 1 (4); Hereditary Hemorrhagic Telangiectasia, Type 2 (2)
Evidence codes: EXP inferred from experiment; IAGP association of genotype and phenotype; IDA direct assay; IEP expression pattern; ISO sequence orthology; ISS sequence or structural similarity

Genes annotated directly (7):
- ACVRL1 (activin A receptor like type 1): EXP from CTD PMID:20135064; IAGP from ClinVar PMID:12114496; IAGP from ClinVar PMID:15024723; 7 more
- CIAO3 (cytosolic iron-sulfur assembly component 3): IAGP from ClinVar
- ENG (endoglin): EXP from CTD PMID:15115879; IAGP from ClinVar PMID:10545596; IAGP from ClinVar PMID:10625079; 57 more
- GDF2 (growth differentiation factor 2): EXP from CTD PMID:26801773
- KCNT1 (potassium sodium-activated channel subfamily T member 1): IAGP from ClinVar PMID:25741868
- SMAD4 (SMAD family member 4): IAGP PMID:16613914
- TNF (tumor necrosis factor): IEP PMID:16611101

Shown not to apply (1):
- ENG : no association, IAGP PMID:10899246

Further genes annotated to more specific terms (3):
AL162586.1, PSEN1, TGFB1
